Organism: Homo sapiens
Source: miEAA, GO Annotations indirect mature

microRNAs (92):
- hsa-miR-766-5p
- hsa-miR-7106-5p
- hsa-miR-4766-3p
- hsa-miR-320d
- hsa-miR-6840-3p
- hsa-miR-320c
- hsa-miR-455-3p
- hsa-miR-4510
- hsa-miR-6129
- hsa-miR-3908
- hsa-miR-938
- hsa-miR-4695-5p
- hsa-miR-6722-3p
- hsa-miR-320a-3p
- hsa-miR-6825-5p
- hsa-miR-1-3p
- hsa-miR-769-3p
- hsa-miR-6133
- hsa-let-7a-2-3p
- hsa-miR-622
- hsa-miR-155-5p
- hsa-miR-6506-5p
- hsa-miR-6800-5p
- hsa-miR-665
- hsa-miR-1247-3p
- hsa-miR-30c-5p
- hsa-miR-3177-5p
- hsa-miR-25-5p
- hsa-miR-302a-5p
- hsa-miR-142-3p
- hsa-miR-93-5p
- hsa-miR-519c-3p
- hsa-miR-4706
- hsa-miR-4521
- hsa-miR-5692a
- hsa-miR-4429
- hsa-miR-4703-5p
- hsa-miR-619-5p
- hsa-miR-6132
- hsa-miR-3200-5p
- hsa-miR-6761-5p
- hsa-miR-4756-5p
- hsa-miR-6873-5p
- hsa-miR-4537
- hsa-miR-205-5p
- hsa-miR-6770-5p
- hsa-miR-1913
- hsa-miR-335-5p
- hsa-miR-6516-5p
- hsa-miR-6130
- hsa-miR-423-5p
- hsa-miR-638
- hsa-miR-4251
- hsa-miR-4753-5p
- hsa-miR-4264
- hsa-miR-6499-3p
- hsa-miR-4713-3p
- hsa-miR-4733-5p
- hsa-miR-324-3p
- hsa-miR-4485-5p
- hsa-let-7g-3p
- hsa-miR-519b-3p
- hsa-miR-624-3p
- hsa-miR-7160-3p
- hsa-miR-552-3p
- hsa-miR-3942-5p
- hsa-miR-6836-5p
- hsa-miR-6886-3p
- hsa-miR-6802-5p
- hsa-miR-1253
- hsa-miR-6728-3p
- hsa-miR-519a-3p
- hsa-miR-7-5p
- hsa-miR-484
- hsa-miR-661
- hsa-miR-7855-5p
- hsa-miR-9-3p
- hsa-miR-6778-3p
- hsa-miR-4329
- hsa-miR-488-3p
- hsa-miR-1321
- hsa-miR-423-3p
- hsa-miR-450b-3p
- hsa-miR-6127
- hsa-miR-6730-5p
- hsa-miR-4786-3p
- hsa-miR-320b
- hsa-miR-5681a
- hsa-miR-1909-3p
- hsa-miR-7151-5p
- hsa-miR-1205
- hsa-miR-4739

microRNA set: monoacylglycerol catabolic process (GO:0052651)
